# URAPIDIL

Organism: Homo sapiens
Source: Probes & Drugs

Targets (24):
- MAPT (microtubule associated protein tau): biochemical pActivity 4.75
- CYP2C9 (cytochrome P450 family 2 subfamily C member 9): biochemical pActivity 4.9
- ADRA1A (adrenoceptor alpha 1A): biochemical pActivity 6.89
- ADRA1D (adrenoceptor alpha 1D): biochemical pActivity 6.89
- ADRA2C (adrenoceptor alpha 2C): biochemical pActivity 5.57
- CHRM1 (cholinergic receptor muscarinic 1): biochemical pActivity 4.82
- ADRA1B (adrenoceptor alpha 1B): biochemical pActivity 6.89
- ADRB1 (adrenoceptor beta 1): biochemical pActivity 6.1
- ADRB2 (adrenoceptor beta 2): biochemical pActivity 6.1
- ADRA2A (adrenoceptor alpha 2A): cellular pActivity 4.96
- PDE3A (phosphodiesterase 3A): biochemical pActivity 5.02
- HTR1A (5-hydroxytryptamine receptor 1A): agonist; biochemical pActivity 6.58
- ADRA2B (adrenoceptor alpha 2B): biochemical pActivity 5.01
- CYP3A4 (cytochrome P450 family 3 subfamily A member 4): biochemical pActivity 4.6
- DRD2 (dopamine receptor D2): biochemical pActivity 5.23
- SLC6A4 (solute carrier family 6 member 4): biochemical pActivity 5.02
- HTR2B (5-hydroxytryptamine receptor 2B): cellular pActivity 4.7
- TSHR (thyroid stimulating hormone receptor): biochemical pActivity 4.9
- LMNA (lamin A/C): biochemical pActivity 6.3
- BLM (BLM RecQ like helicase): biochemical pActivity 7.9
- HRH1 (histamine receptor H1): biochemical pActivity 5.37
- PMP22 (peripheral myelin protein 22): biochemical pActivity 4.07
- DRD3 (dopamine receptor D3): biochemical pActivity 5.85
- CYP2C19 (cytochrome P450 family 2 subfamily C member 19): biochemical pActivity 5.1
